increased activity of parathyroid
Mus musculus, Mouse Genome Informatics, Mammalian Phenotype annotations of single-gene genotypes

increased function of this paired endocrine gland that normally produces parathyroid hormone (PTH) that regulates calcium and phosphorous metabolism

Identifier: MP:0003432
Synonyms: hyperparathyroidism
Parent terms: is a abnormal parathyroid gland physiology

Genes whose perturbation gives this phenotype (7):
- Phex (phosphate regulating endopeptidase homolog, X-linked): Phex<Mhdabap024>/Y PMID:29735309; Phex<Mhdabap024>/Phex<+> PMID:29735309
- Xdh (xanthine dehydrogenase): Xdh<renf>/Xdh<renf> PMID:23024809
- Il6st (interleukin 6 signal transducer): Il6st<tm1Kish>/Il6st<tm1Kish> PMID:14617570
- Vdr (vitamin D (1,25-dihydroxyvitamin D3) receptor): Vdr<tm1Rge>/Vdr<tm1Rge> PMID:12089348; Vdr<tm1.2Sgcg>/Vdr<tm1.2Sgcg> PMID:21947295; Vdr<tm2.1Ska>/Vdr<tm2.1Ska> PMID:23389957
- Gc (vitamin D binding protein): Gc<tm1Nec>/Gc<tm1Nec> PMID:9916136
- Cdc73 (cell division cycle 73, Paf1/RNA polymerase II complex component): Cdc73<Gt(RRE190)Byg>/Cdc73<+> PMID:28288139
- Pkd1 (polycystin 1, transient receptor potential channel interacting): Pkd1<tm1Shh>/Pkd1<tm1.1Pcha> PMID:23064367
